# high molecular weight kininogen deficiency

Organism: Homo sapiens
Source: Rat Genome Database disease ontology annotations
Evidence codes: EXP inferred from experiment; IAGP association of genotype and phenotype

A blood coagulation disease characterized by deficiency of high molecular weight kininogen but not of low molecular weight kininogen resulting in abnormal surface-mediated activation of fibrinolysis that has material basis in homozygous or compound heterozygous mutation in the KNG1 gene on chromosome 3q27.3. Both high and low molecular weight kininogen are encoded by the KNG1 gene.

Genes annotated directly (1):
- KNG1 (kininogen 1): EXP from CTD; IAGP from ClinVar; IAGP from OMIM; 3 more

Identifier: DOID:0111676
Synonyms: congenital high-molecular-weight kininogen deficiency; Fitzgerald trait; Flaujeac Factor Deficiency; HMWK Deficiency; total kininogen deficiency
Parent terms: is a autosomal recessive disease; is a Inherited Blood Coagulation Disease
